Organism: Homo sapiens
Source: miEAA, GO Annotations indirect mature

microRNAs (2):
- hsa-miR-3119
- hsa-miR-645

microRNA set: proacrosomal vesicle fusion (GO:0120211)
